Organism: Xenopus tropicalis
Source: Gene Ontology annotations
Aspect: biological process
Evidence codes: ISS sequence or structural similarity

Genes annotated directly (1):
- fitm2 (fat storage-inducing transmembrane protein 2): acts upstream of or within, ISS

Further genes annotated to more specific terms (1):
mmut

GO term: fatty-acyl-CoA catabolic process
The chemical reactions and pathways resulting in the breakdown of a fatty-acyl-CoA, any derivative of coenzyme A in which the sulfhydryl group is in thiolester linkage with a fatty-acyl group.
Identifier: GO:0036115
Synonyms: fatty-acyl-CoA breakdown; fatty-acyl-CoA catabolism; fatty-acyl-CoA degradation
Parent terms: is a fatty-acyl-CoA metabolic process; is a sulfur compound catabolic process; is a purine-containing compound catabolic process; is a nucleoside phosphate catabolic process; is a fatty acid derivative catabolic process
Child terms with annotated genes: propionyl-CoA catabolic process (1)
